Gene set: regulation of mechanosensory behavior (GO:1905790)
Species: Caenorhabditis elegans
Database: WormEnrichr library Coexpression Predicted GO Biological Process 2018
Set type: genes predicted for the term from their co-expression with genes already linked to it

Genes (200):
abts-3, acr-12, acr-14, acr-2, acr-23, acr-9, acy-1, acy-2, aex-2, aex-3, amt-3, avr-14, bbs-8, bug-1, cab-1, cal-4, capa-1, cat-1, ccb-1, cdka-1, cdkl-1, cha-1, che-11, che-12, cho-1,
cka-2, ckk-1, ckr-2, cle-1, clip-1, cmk-1, cpna-4, cpna-5, cup-4, daf-37, daf-38, daf-7, dat-1, deg-3, des-2, dhhc-11, dop-1, dop-2, dop-3, dop-5, egl-2, egl-21, egl-23, egl-36, egl-47,
exp-1, F09G8.5, F10E7.9, F21D12.3, F26E4.3, F43C9.2, flp-1, flp-12, flp-8, flp-9, gar-1, gar-2, gbb-2, gcy-18, gcy-32, gcy-8, glc-3, glr-1, glr-5, gly-12, gnrr-4, gsa-1, ida-1, ift-139, inpp-1,
ins-3, ins-6, irk-1, jnk-1, kin-1, kin-29, klu-1, kvs-1, lgc-12, lgc-24, lgc-26, lgc-36, lgc-38, lgc-39, lgc-4, lgc-41, lgc-46, lgc-56, lgc-57, lgc-58, lim-4, lite-1, lron-14, madd-4, marc-5,
mcp-1, mec-1, mec-10, mec-12, mec-17, mec-18, mec-2, mec-3, mec-4, mec-7, mec-9, mgl-3, mod-1, mps-1, nca-2, ncx-4, ncx-5, nlp-1, nlp-14, nmr-1, npr-16, npr-18, npr-26, npr-27, npr-28,
npr-3, odr-2, osm-1, osm-5, pde-1, pde-4, pdfr-1, plc-1, ptl-1, qui-1, rab-3, rab-37, rbf-1, rga-6, rgs-3, rimb-1, sad-1, sbt-1, scd-2, sem-4, ser-2, ser-7, slo-2, snet-1, sng-1,
snn-1, snt-1, snt-4, snt-7, sol-1, sra-12, srbc-66, srd-28, srh-130, srh-268, syd-1, tag-180, tbc-16, tbc-18, tbc-8, tig-2, tmc-1, trk-1, trp-1, twk-17, twk-43, twk-48, tyra-2, tyra-3, ubc-17,
unc-10, unc-103, unc-104, unc-122, unc-13, unc-14, unc-17, unc-18, unc-2, unc-25, unc-30, unc-36, unc-4, unc-41, unc-43, unc-47, unc-58, unc-77, unc-79, unc-8, unc-80, unc-86, unc-9, Y57G11C.22, ZK470.1
